Organism: Escherichia coli K-12
Source: Gene Ontology annotations
Aspect: molecular function
Evidence codes: IEA electronic annotation; NAS non-traceable author statement

Genes annotated directly (1):
- znuC (Zn(2(+)) ABC transporter ATP binding subunit): enables, IEA

Complexes and other annotated entities (1):
- Zinc ABC transporter complex: enables, NAS PMID:9680209

GO term: ABC-type zinc transporter activity
Enables the transfer of a solute or solutes from one side of a membrane to the other according to the reaction: ATP + H2O + Zn2+(out) = ADP + phosphate + Zn2+(in).
Identifier: GO:0015633
Parent terms: is a zinc ion transmembrane transporter activity; is a ATPase-coupled monoatomic cation transmembrane transporter activity; is a ABC-type transporter activity
